Gene set: SW1271 LUNG TenPx34
Species: Homo sapiens
Database: Enrichr library CCLE Proteomics 2020
Set type: proteins with high abundance in a cell line or tissue by mass spectrometry
Resource: https://portals.broadinstitute.org/ccle

Genes (472):
ABCF1, ACAD11, ACOT13, ACOT2, ACOT7, ACSS2, ACYP2, ADAM22, ADGRE2, ADGRG6, AHCY, AHR, ALDH8A1, ALK, ALKBH8, AMN1, ANGEL1, ANGPTL4, ANKEF1, ANKRA2, ANP32A, ANPEP, ANXA6, APBA3, APH1B,
APOBEC3A, APOBEC3B, APOC2, AREG, ARFIP2, ARHGAP18, ARHGEF28, ARID4A, ARL13B, ARMC1, ARSA, ASB1, ATG16L1, ATG7, ATM, ATP11C, B3GNT1, B4GALNT1, B4GALT6, BBS7, BOK, BRD8, BRMS1, BRSK1, BTBD1,
BTN2A1, BTN3A2, C14orf119, C19orf12, C2orf42, CAMKV, CAPRIN2, CASKIN1, CASP4, CASP5, CAV2, CAVIN3, CBFA2T2, CCDC141, CCDC82, CCNDBP1, CD320, CDC25B, CDH24, CDIPT, CDS2, CDSN, CDYL, CENPH, CENPI,
CENPV, CEP250, CEP290, CERK, CETN3, CGAS, CHD2, CHSY1, CHSY3, CISD1, CLDN1, CMC2, CMC4, CMTM3, CMTM6, CNNM2, CNST, COL21A1, COL6A6, COLGALT1, COQ10B, COQ6, COX20, CPNE1, CPT1A,
CRAT, CREBRF, CREBZF, CRELD1, CRH, CRYL1, CSNK1G3, CTNNBL1, CTSL, CUL2, CXCR4, CYP2U1, DAXX, DDX46, DET1, DGCR6L, DGKK, DHRS7, DHX8, DLGAP4, DLX3, DMAC2, DNAH3, DNAJB6, DNAJC25,
DNER, DOCK4, DPH6, DYNLT1, DZIP3, ECHDC3, EDC4, EFL1, ELFN1, ELOVL4, EMC4, EMC7, EMP3, ERGIC2, EZHIP, FAM174A, FAM234B, FAM3C, FAM76A, FAM76B, FBLL1, FBXO44, FHOD3, FLII, FMNL2,
FN3K, FNIP1, FRS2, FUT4, GALC, GAS2L1, GBP2, GCAT, GET3, GGT7, GOLGA5, GPATCH2L, GPX4, GSS, GTF2A2, H1-6, HCFC2, HEMK1, HJURP, HMGN4, HOXC8, HPX, HS6ST1, HSD17B4, HSPA4,
HTATIP2, ICAM5, IDH3G, IFI27L2, IFITM2, IFITM3, IFT54, IGFBP4, IL1RAP, IL27RA, IL37, INA, INTS13, INTS14, IPMK, ISG20, ITGA10, ITGA2, ITGAM, ITGB3BP, IWS1, JAKMIP1, KDM1B, KDM4D, KDSR,
KIF23, KIN, KLHL36, KLHL8, KPNA5, KSR2, LAGE3, LAMA2, LARP6, LAT2, LDOC1, LEMD2, LMAN2L, LMO3, LMTK3, LPCAT3, LRTM3, LYSMD3, MACF1, MACROD1, MACROH2A2, MAGEA9, MAN2A2, MAP3K6, MAZ,
ME3, MED17, MED4, METTL21A, MFN1, MFN2, MICA, MIEF2, MMP1, MPV17L2, MRAS, MRGBP, MRI1, MT-CO1, MT-ND2, MYPN, NAGA, NAGS, NANS, NAT14, NCBP1, NEDD4, NELFB, NEU3, NIBAN2,
NIF3L1, NIPSNAP3A, NIPSNAP3B, NLN, NMRK1, NOL3, NOVA1, NOVA2, NPAS2, NPEPL1, NPLOC4, NQO2, NR1D1, NR1H2, NR2C1, NR2C2, NT5DC1, OCIAD1, OGA, OLFM2, ORAI1, ORMDL3, OSBPL5, PANX1, PAPPA2,
PARP16, PAXIP1, PCDHB11, PCDHGA11, PCMTD2, PDE6D, PDGFD, PDIA5, PELO, PER1, PET117, PEX11G, PEX12, PEX16, PGGHG, PGR, PHLDB2, PHOSPHO1, PIEZO2, PIGU, PIK3CB, PIM2, PITPNC1, PLCD1, PLD1,
PLEK2, PLSCR1, PLSCR4, PML, PNPLA6, POC1B, POC5, POFUT2, POGLUT1, POGLUT3, POLG, POLL, POLR2I, POMGNT1, POMT1, PPWD1, PRELID1, PRPF19, PSMA6, PSMB1, PSMB4, PSMG4, PTDSS1, QNG1, QTMAN,
RAB24, RAB43, RALY, RBM12B, RBM22, RDH14, REX1BD, RFFL, RFLNA, RFX7, RFXANK, RGS20, RIN2, RIPK1, RMI1, RNF20, RNF40, RNF8, RPA1, RPP25, RPRD1B, RTN2, RTN4IP1, RUSF1, SAP30L,
SART3, SAYSD1, SCAPER, SCCPDH, SCUBE3, SEC22A, SEMA3C, SEMA4B, SEMA4C, SERAC1, SERPINB1, SERPINB6, SETD9, SFI1, SFR1, SFSWAP, SFT2D1, SFXN1, SGSH, SH3BP5L, SHOX2, SIN3A, SLC25A15, SLC25A20, SLC25A23,
SLC25A28, SLC25A35, SLC25A42, SLC25A46, SLC2A12, SLC36A4, SLC39A7, SLC47A1, SLC66A3, SLC67A1, SLC75A1, SLCO4A1, SLIT1, SMIM20, SMPD2, SNX21, SOBP, SP100, SPA17, SPAG17, SPATS2, SPDL1, SPIN4, SPINK5, SPPL2B,
SPPL3, SPRY1, SREK1, STARD7, STBD1, STIMATE-MUSTN1, STK24, STK35, STYX, SVIL, SVIP, TAF11, TAF12, TAF13, TAF1D, TAOK2, TAOK3, TAP2, TATDN2, TBC1D8, TFDP2, TGM5, THBD, TIAM1, TIMM22,
TLCD1, TLR2, TMC1, TMED1, TMED3, TMEM143, TMEM14C, TMEM205, TMEM219, TMEM245, TMEM259, TNFRSF1A, TNIP3, TNS2, TRAK1, TRIP10, TRNT1, TRPM4, TSHZ3, TSLIG3C, TSPYL1, TTC19, TTC33, TXNDC5, TXNRD1,
TYMP, UBAC2, USP35, VHL, VIRMA, VSIG10, VWA5A, WAC, WDFY2, WDR25, WDR26, WDR48, ZBP1, ZBTB11, ZBTB38, ZKSCAN5, ZNF302, ZNF35, ZNF467, ZNF670, ZNF724, ZNF74
